GO term: C/EBP complex
Species: Rattus norvegicus
Database: Gene Ontology annotations
Description: A dimeric, sequence specific DNA-binding transcription factor complex regulating the expression of genes involved in immune and inflammatory responses. Exists at least as alpha and beta homodimeric forms. Binds to regulatory regions of several acute-phase and cytokines genes and probably plays a role in the regulation of acute-phase reaction, inflammation and hemopoiesis. The consensus recognition site is 5'-T[TG]NNGNAA[TG]-3'. Transcription factor activity is inhibited by binding of CHOP forming heterodimers with alternative transcription factor activities.
Identifier: GO:1990647
Synonyms: C/EBP homodimer complex; C/EBP transcription factor complex
Parent terms: is a RNA polymerase II transcription regulator complex
Aspect: cellular component
Evidence codes: IEA electronic annotation; ISO sequence orthology

Genes annotated directly (2):
- Cebpa (CCAAT/enhancer binding protein alpha): part of, IEA
- Cebpb (CCAAT/enhancer binding protein beta): part of, IEA; ISO
